Hypoplastic distal radial epiphyses
Homo sapiens, Human Phenotype Ontology gene annotations

Underdevelopment of the distal epiphysis of the radius.

Identifier: HP:0006386
Parent terms: is a Abnormality of the distal radial epiphysis

Genes with this phenotype in their diseases (2):
- PSMD12 (proteasome 26S subunit, non-ATPase 12): Stankiewicz-Isidor syndrome (OMIM:617516, 1/1)
- IFIH1 (interferon induced with helicase C domain 1): Singleton-Merten syndrome 1 (OMIM:182250)
